microRNA set: Ddx46
Species: Mus musculus
Database: miEAA, NPInter mature

microRNAs (20):
mmu-miR-384-3p mmu-miR-30b-3p mmu-miR-30e-3p mmu-miR-29b-1-5p mmu-miR-467f mmu-miR-338-3p mmu-miR-374b-3p mmu-miR-30c-2-3p mmu-miR-495-3p mmu-miR-466g mmu-miR-30d-5p mmu-miR-141-3p mmu-miR-743b-3p mmu-miR-743a-3p mmu-miR-669e-5p mmu-miR-742-3p mmu-miR-30a-3p mmu-miR-1192 mmu-miR-200a-3p mmu-miR-31-3p
